Gene list: Infective Cystitis
Species: Homo sapiens
Database: Harmonizome dataset DisGeNET Gene-Disease Associations
Link: https://www.disgenet.org/browser/0/1/0/C0600041
Set type: disease
Association: gene-disease associations curated from genetic association studies
Measurement: genetic association by data aggregation from genome-wide association and other genetic association studies

Genes (96):
ALOX5 VIP IL6 IL4 OGA RELA S100A9 WNK1 EMP1 SYF2 IFNG PRKAB1 IL10 KDR ARHGEF5 SERPINE1 REG3G IREB2 NGF CASP8 PRKAA2 TNF RRM2 ERBB2 RASSF1
CXCL9 IL1B SYT1 TLR7 IMPA1 SUMF2 KDM6B CREB1 FST CXCL12 AMBP IFIT3 AIF1 CDK2AP2 IL17A SF3B6 RPP14 NOP53 LAMTOR2 HM13 PIK3CD SLC8A1 PTGS2 TNFRSF1A HTRA1
RELB CXCL1 IMMP1L PIEZO1 TRPA1 CBLIF SCN7A TRPV4 TAT NBAS POU5F1 PIK3CB CDKN2A MT-CO2 TLR5 CENPV MECP2 NAGLU CCL2 IGF2BP1 TLR4 SLC22A3 PIK3CG MBL2 VEGFA
IL15 SERPINB2 PIK3CA GORASP1 PTX3 PRKAA1 NRG1 CNR2 TP53 PRTN3 TRPV1 SQSTM1 SLC2A1 SFXN1 PRDX6 CAT SUB1 CTH UPRT STIP1 ACHE
